Gene list: outer CP in subgenual (subcallosal) cingulate cortex
Species: Homo sapiens
Database: Harmonizome dataset Allen Brain Atlas Prenatal Human Brain Tissue Gene Expression Profiles
Set type: tissue
Association: gene-tissue associations by differential expression of gene across tissues
Measurement: gene expression by microarray

High expression (1642):
SNX30, PCDHGB5, GOLT1B, OR10W1, C5orf47, ALDH8A1, SFTPB, ZDHHC8, PRO2012, FASTKD1, USP6, DELEC1, CACNA1F, DNAJC5B, ACBD3, CHMP5, USP32P2, ZFP1, MAK16, PMPCA, DNAJB9, ABCE1, IL5, FBXO4, CDC37L1,
LRRC40, ARID4A, MUC5AC, MYH11, SANBR, EIF2B3, SMARCAD1, C9orf72, FSD1L, BRWD1, VEZT, PHF14, INTS6, INO80B, NT5C3A, FAM106A, IL22RA1, TRAM1L1, SEC24A, SLC35G4, G6PC3, USP32P1, CYRIB, EXOC6, NAA30,
OSBPL8, LMBRD2, SLC25A46, GABPB1-IT1, MATR3, KIF2A, MRPL46, TADA1, NDP, EXOC1, SCAMP1, IL7, SLC5A8, ZNF195, MRPS10, CCDC82, FBXO45, MIOS, ARFGEF1, CEP78, AREL1, ZNF473, SRFBP1, SMIM13, GDI2,
CLK4, TAPT1, UBR3, IFIT5, DPY19L3, ZNF419, SLC35A1, TTC33, ATP5F1C, HEATR3, RPRD1B, ZC3H15, DIMT1, CRBN, TATDN1, YIPF5, SMIM8, TMEFF1, ZNF738, B3GNT2, OPA1, C10orf88, HSP90AA1, ITCH, MTMR6,
HSF2, EXOC5, ZMYM2, PTBP2, CEP170, CYB5R4, RNGTT, CCDC112, HPS6, ZNF106, FSAF1, ZCCHC7, CNTN3, DDX17, INO80D, ZNF222, TAF1D, SESN1, KDM4C, NUDT6, NUDT10, EEIG2, UBA6, TIGD7, ANO10,
NSUN3, ZNF189, ADNP2, VPS37A, MCU, GPR31, MFN1, ARSB, RMND1, SLMAP, MAPK6, MTERF1, UTP18, ZUP1, TRMT1L, HEATR5B, ZNF501, METTL6, GNAI3, ZNF26, ZNF711, CLK1, C9orf153, WDR26, TXLNGY,
ZNF350, HECTD1, ZNF439, EAF1, LRRIQ3, MROH2A, RNMT, PLGLB2, SNX14, CSNK1A1, NPY5R, ADPRM, KRT6C, GRK7, NUDCD1, SNRK, UBE2D1, LILRA6, CMPK1, UTP14C, SEC24B, RABEP1, ZNF177, PKD2L1, HLTF,
RALGPS2, EIF5, ZNF137P, RNF146, CDC27, ZNF781, PLRG1, RELCH, CHSY3, STEEP1, SLC30A9, L1CAM, CUTC, UBA3, SLC66A1, ADAM8, SYCP3, KIAA0087, ACTR10, RGS21, SHPRH, ELOVL5, LINC00470, TNNI1, AGAP9,
SMARCA1, PIK3CA, SMG1P5, ZNF181, ADAD2, ZSCAN31, ZNF611, HDAC9, CYLC2, SWT1, FAM117B, SMG1P2, ZSWIM6, RFX3, ACTR6, ABHD5, SENP5, TM9SF3, KIAA1586, TRA2A, ARL6, METAP2, EFCAB7, ZNF493, CHL1,
RARS1, VBP1, NPY2R, TRAPPC8, TDRD3, OXSM, DCP2, BMI1, AKR1C4, TDP2, TIGD3, PLPP6, CLIC3, JMY, HYCC1, DCUN1D1, UST, ARMC1, CCNC, SC5D, GOLGA5, ZNF140, PCDHB18P, UTP6, ZFP28,
KBTBD8, GPR85, ZNF566, CALML6, UBE3A, POLR2B, ZNF596, SNX4, MISO1, KCNQ5, LIPT1, SMIM15, TMEM135, TNPO1, DNAJC2, TIPRL, WDR47, BEX1, TXNDC9, ZNF248, ZNF770, PUM3, LOC442517, TUBE1, ALG6,
EIF4E, TAF9, LOC148709, ANKRD49, IMPA1, ZNF502, PIWIL3, ELK1, CBX3, ZNF41, ZNF254, LONRF1, CUL2, SLK, MRPL3, GCC2, RABGEF1, OR8I2, PRMT3, GEMIN2, PLIN4, ORC4, CTTNBP2NL, UBE2W, CLDN17,
NLN, LOC100129484, PPM1A, SLC9A2, MSL3, NSMAF, CHD1, PMS1, PHF5A, VPS13C, DCAF13, ZNF567, FGF23, BBS7, RFPL4A, ZNF644, USO1, MEAK7, COPB1, RIPPLY2, RHOT1, TXNRD1, DMXL2, RAET1E, TVP23C,
ICE1, BACH1, SOWAHB, TAF5, TCP11L1, ZBTB41, SENP7, CAPN11, ADO, TBK1, CHM, ZNF780A, RBM45, MYO1H, HAPSTR1, NARS2, OBI1, RAB6C, KPNA5, CUTALP, OR2Y1, RAB14, NUDT11, LRRC8B, PDE4D,
RB1CC1, NPY1R, CDC5L, U2SURP, CAPRIN1, ZNF80, MTFR1, MIMS1, TEX46, ZBTB8A, BOD1L2, POLK, MYL11, ADH4, ZNF772, COMMD3, MTMR9, BTBD10, C8orf44, TCN1, NALCN, OR6N2, PIN4, SMURF2, DNAAF2,
THAP2, TSNAX, FERRY3, PTPN9, UBXN8, NBN, PRRC1, ZBED8L, C6orf58, IVL, ZNF684, ATG4C, LINC01556, DCTN6, ABHD18, C9orf40, FAM135A, ME2, MRPL1, TATDN3, RXYLT1, RSL24D1P11, FCHO2, PCNX4, KIN,
MAP4K3, ZNF12, RPS25, ARL15, DPY19L2, SPG11, COP1, CA5BP1, ZXDA, ZNF605, YPEL5, LRP12, YAE1, COPS2, IRS1, EDEM3, RBM34, EPHA6, LY6D, BIRC2, RBMXL1, ERP44, ZSCAN16, GGT6, TMED2,
GNAO1-AS1, FBXO25, G2E3, RWDD2A, MDM2, COIL, NAV3, SNRNP27, LOC100294033, CEP57, BOD1, NDFIP2, PDXDC2P, ABHD13, PSMA2, C4orf36, RPL7, USP14, TRIM37, TAF5L, ZNF124, ZNF233, ZNF699, XPA, SMC6,
OTUD7B, SARNP, MTRF1, SELENOI, WASH2P, ZNF420, EPS15, ST7-OT3, ANKRD31, ABHD17C, LINC00896, MRPS35, PRKAB2, SLC24A5, POLR2K, PDS5A, LINC01114, HPS3, WDR53, LINC00475, ZNF546, ZBTB6, GNPAT, RNF38, LARP1B,
IFRD1, WDR89, ZNF383, THAP12, ZNF155, NIPSNAP3B, MORC3, ZNF799, HYCC2, LPGAT1, HECTD2, FBXL19-AS1, LACC1, SMIM14, ZFAND1, IER3IP1, LOC100133211, AMN1, GPHA2, YIPF4, TRMT61B, ZC3H11D, TBL1XR1, DYNC1I2P1, PLA2G4D,
ZNF302, LAMTOR3, GOSR1, RAB39B, USP32, CLASP2, MRPL39, LCN15, FAM13C, SLC13A1, GSKIP, PBX1, RAB6A, GABRA4, IFT81, AGAP2, LOC284441, CCDC69, RPRD1A, SPTLC1, SPATA31G1, PSMC6, PDIK1L, OTUD6B, EXOC4,
EGR4, TASOR2, LINC01144, SOCS4, ENSA, PCDHB4, FRA10AC1, HMGN4, SNX7, WDR48, IREB2, ERO1A, SCARB1, TUT7, ATG3, RUFY2, MED23, MAP4K5, LRCH2, DUS4L, TAF11, GPR18, LYPLA1, POLL, RNF150,
OSTN, GK5, SLC38A9, KLHL7, TOX, C1GALT1, ZC2HC1A, PWAR5, DNM1L, DLD, ECHDC1, LINC01530, TOMM70, PYROXD1, CCDC90B, EFL1, USP15, OR5M8, BET1, TOMM20, MBD5, BPNT2, FBXO22, DTD2, RSL24D1,
ADSS2, TBC1D23, SKIC3, MIR4453HG, CPSF6, CDC42SE1, FMN2, DEFB107B, DBIL5P, ERGIC2, CSNK1A1L, MIF4GD, SLF1, SIRPD, ARIH2OS, FABP1, WTAP, SRSF11, C9orf85, NRAS, PAPPA, MTARC1, RIMBP2, ATXN7L3, LIN28A,
CAVIN4, EPN1, MAPK12, ZNF18, HPF1, ADCY3, SACS, ST6GALNAC3, ZBTB12, MCTS1, C11orf65, HSPA13, TRAPPC2, SPOPL, LOC256374, LINC01590, RNF14, RNF19A, OR4K1, ACAT1, DHX36, DRG1, ZNF571, CAND1, RAB2B,
STYX, L3MBTL4, SREK1IP1, SHC4, WDR70, LOC100131471, HDAC2, ATG5, SPEM2, ZNF280D, IFTAP, FBXO28, GADL1, MRPS33, PAIP1, FIGNL1, FER, LEMD3, PRKAA2, EPC2, STRADB, ALKBH8, UGT2A3, VPS50, ZNF77,
SENP6, PRSS27, KDM2A, NAE1, LOC646999, TFB2M, GLRX, LRIF1, MDM4, REL, ATG12, GNAI1, HCFC2, PCAT4, SHOC2, KBTBD3, UBLCP1, YWHAH-AS1, REV1, PDP1, EGFEM1P, CCPG1, APOA5, ZNF257, LEUTX,
SAR1B, QNG1, TRMT11, ZCCHC10, FURIN, UCHL5, CMC2, PDCD10, MRPS5, ZNF280C, USP46, BMPR1A, SDHAF4, NANOG, ZNF23, RANBP6, COMMD6, LOC646976, ARIH1, RPSA, TET3, ZFP37, SPAST, ZNF354B, EIF2S2,
ZNRF2, TTC1, SETSIP, TNKS2, CEBPZ, VLDLR-AS1, CFAP97, KRTAP5-11, CDR1, IPO11, CLCN1, TEC, SIRT1, NEDD9, AHCTF1, TRNT1, UBE2V2, STMN2, ZNF461, SLU7, UBE2B, TSC22D1, GTF2H1, SPRY2, SLC38A2,
FEZ2, KYAT3, CERS6, HELQ, AIMP1, MAP10, ZMAT2, ZNF569, MB21D2, GRHL3, CRY1, KPNA3, ZNF660, CTU1, NDUFAF5, LOC100130691, MARCHF7, OR4C45, PTPN12, SNX25, RUFY3, FBXO30, ORC5, MGAT2, CACNA2D1,
ASNSD1, UBA2, ZNF7, CATSPERG, TMEM161B, CTDSPL2, APOC3, CCDC43, SPANXN3, CCDC61, ZNF879, PLPPR1, PPA2, FUNDC2, SEC23A, SLC25A53, GTPBP10, TOP2B, LOC79160, NAP1L4, RASA2, MYBPH, USP31, IDH1, LINC02908,
FOXA3, SLC41A2, MARCHF5, FOXA2, FAM182A, HLA-DOB, PTPRO, PCDH10, ZNF486, ZNF789, LOC344382, FGD4, ZNF136, CSGALNACT2, FCMR, SLC8A1, SLAIN2, ACOT6, SELENOT, MINDY3, SIRPG, RASA1, LYSMD3, USP33, KLRK1,
RFX7, TRIAP1, GALNT6, ARL14EP, EIF2S3, DLST, SYT4, NECTIN4, EXOC8, ZNF610, IL17RD, CD46, DEFB132, TEX13B, CLRN3, TUBA1B, CD244, ZNF519, ITGA10, DPPA3P2, SEC23IP, GPN3, AMOT, CCDC73, CIBAR1,
SNX16, CPVL, CELF5, OR4P4, FRG2, MPC2, BTN3A1, FAM174A, TIMM17A, CTAGE15, SSR3, RINT1, CIPC, SUMO1P1, DMAC1, SCN4A, NRAP, PALB2, SCRN3, USP5, STX7, PSMA3, PPFIA2, ANKRD10, DCLRE1A,
RRP15, RAB9A, COG3, CNOT9, SRP9, RAB11A, ZNF615, NDUFAF6, ASAH2, LHFPL2, ERI1, FGG, COPG2, SSR1, SAMTOR, TMEM68, UBE2Q2, ARHGAP6, GPR137C, ELOVL2, TRAPPC13, CBLL1, TOP1P2, BLOC1S6, SMCHD1,
HNRNPDL, ZNF638, SEH1L, MORF4L2, EPHA5, CSNK1A1P1, OR5AC2, MEGF11, SULT4A1, COMMD8, SEPTIN6, IFT52, NEXMIF, ART3, IMPG2, PACC1, PTEN, TOPBP1, MAN1B1, ARFGAP3, TNNI3K, ACAT2, KRT34, ZNF10, SFXN4,
PRPF18, FAM76B, BDP1, DDX50, ARID4B, PLAC1, FBXW2, ALG10B, COLEC10, PELI1, SCAI, PLAA, ACP3, PUS7L, SQLE, PTX3, NCOA4, ZNF845, LINC02912, ARPP19, ZNF154, CLDN1, EGLN1, CASP8AP2, FMR1,
PHAX, SNRNP48, ETV6, FAM91A1, ZNF583, ZNHIT3, RMDN2, CPEB2, FAM204A, FEM1B, METTL22, RRAS2, KRABD4, SMAD2, SEMA3F, PPP1CB, APOBEC4, LOC400756, NAG18, PIGF, CLIP1, ZNF253, OR4K2, THNSL1, RBM44,
WDR75, RBM3, MAP3K13, FAM201A, LCN6, TTC21B, MIX23, SUMO1, PSMC2, OSTM1, CDC42EP3, PTGR2, MCPH1, LOC442113, ZNF791, C1QL3, NGDN, FGFRL1, COPS5, ZFAND6, CEP295, EVPL, ZNF507, SLC25A16, ZNF518B,
SPIN3, SYDE2, ZNF669, ZNF578, HBS1L, ERLEC1, KIRREL3-AS3, NDUFS5P2, PHTF2, SEC62, ZMPSTE24, ZNF440, UCHL3, CAMKK1, NDUFA5, CCDC102B, RAB39A, DNTTIP2, ARMC10P1, BFAR, MORF4, RABEPK, GTF2E1, TYW2, DBNL,
TFAMP1, BTF3L4, BTNL2, PDE7A, KCNC2, PAXBP1, LINC03122, ATP5PB, CNBD1, NGLY1, EFR3B, PTP4A2, ADAMTS7P3, POC5, NIFK, ZBTB35, RIMKLB, SIM1, AGL, FGF12, MAPK9, PEX3, ZNF654, RECQL, ZNF468,
CFAP65, LACTB, MBIP, RWDD4, BHLHA15, PYM1, CYP3A43, FAM221A, SSX5, TM9SF2, OR1I1, LOC100289230, CTNNBL1, FBXO3, CLPSL1, KRT78, ZNF875, BBS10, CNDP1, ZNF57, NLRP6, PRKG1, HEXA-AS1, TTTY7, LRRC8D,
SRBD1, ZNF275, PDCD5, UBE2Q2P1, ATXN10, GRIA1, MSL3B, KLHL23, GAS1, NECAB1, FBXO34, TMEM154, PRPF39, CPNE8, TOPORS, NDRG3, ZRANB2, CHORDC1, SLC16A7, OR10Q1, IFNAR2, PPP1R2B, CHML, ANKRD52, CUL5,
CACYBP, DNAJB4, RUNX2, TEX35, RNF144A, SETMAR, KRT13, RPL23AP64, CPA6, WDR55, YTHDC1, TAF2, MZT1, HFE, ZNF334, DCTN4, IL38, CLDN8, ZMYM1, ZNF564, C2orf69, TFAM, ZNF527, NFYC-AS1, CRACR2A,
HSFY1, UHMK1, OLAH, TDG, ETFRF1, SCNN1G, PTP4A1, ERCC8, CLCN6, GOLGA7, C1D, SRP72, IPO7, TUBB2B, MRPL42, DNAH5, CALHM5, KIAA0408, ATAD2B, COL6A5, TEFM, LOC399900, SPIN1, CYLD, BRDT,
LIPI, BCAS2, HECTD3, EEF1AKMT2, LOC100127886, SLC39A5, OR12D3, ZNF565, MRPL44, AKAP11, DYNLT1, NYX, BNC1, DKFZp434L192, EFNA2, TAF1A, EIF5A2, PPHLN1, PDE6H, LOC100288908, MZB1, PSMG4, ZNF225, ZNF525, ANO7,
RPF1, FASTKD2, OR51E1, TAAR8, NIPSNAP3A, RPS4X, SET, SSX9P, WASHC4, PLG, MIR100HG, KLHL2, LTV1, HMGB1, QTMAN, ZNF415, ACACA, THAP5, DHX29, MYNN, LINC02873, NTN3, RASSF3, EIF2A, GSAP,
KLF1, BCLAF1, ABCA1, COPS4, NDST3, MPHOSPH6, KDM1B, VN1R5, NDFIP1, TTC27, PIK3C2A, RAD17, NDUFS4, TET2, MAMLD1, OR5T3, TMSB4Y, RPAP3, ADGRF3, ZNF442, ALOXE3, IARS2, CUZD1, PBRM1, MACROD2,
CAGE1, DNASE1L2, OR6K3, SLC35B3, ZNF630, EIF2S1, DMTF1, LCN9, TMX3, BLID, CEP162, DDX4, DNAH1, CUL3, WDR3, HMGCLL1, APPL1, PCMTD2, FNTA, CNEP1R1, CEP57L1, INTS12, CAPZA2, TMEM41B, CSTF2T,
ASXL3, KRTAP4-11, PCMT1, SLC4A7, NARS1, DNAJA2, MCFD2, IL1RAP, LOC728739, ZSCAN32, LINC01102, FRYL, UTP15, ANKRD46, HAUS3, AGTPBP1, PAN3, OSBPL11, DUOX1, CPLANE2, SPATA45, MINPP1, STATH, RESF1, CEP76,
USP8, KNCN, ORMDL1, LRRC9, FASTKD5, CWC27, BCL2L1, NUP160, C1DP3, MAP3K7, UBA5, MUC17, CCDC126, TSEN2, SULT1B1, CCNG1, GRM7, SIX5, TNFSF8, MIR137HG, USP9Y, TMEM177, CTR9, KIF21A, ZNF808,
GAFA1, SOCS6, CEP170P1, GNG2, ZNF134, FCRL1, PSMA4, OASL, TRIM32, RCHY1, DDX52, RIF1, TENT4B, ZPBP2, BTBD1, MMADHC, BCLAF3, ELL2, BLOC1S2, PRPF40A, MTHFD2L, NR0B2, FRMD4B, RBM7, USP48,
RSAD1, ARMC10, NUP54, ALB, GLB1L3, HRH4, POTED, ZNF19, CAPN7, JRKL, BCORP1, KIR2DL1, HHLA1, NDUFS5P7, DPM1, USP37, KCNV1, POLG2, SMS, PPIP5K1, RNF111, MIR124-1HG, NTN4, P2RY8, SMPD5,
BRCC3, ZNF407, KLKB1, SRPK3, SPG21, XPO1, MAGOHB, ATP6V1D, ZSCAN26, NAMPT, SPATA31D1, SLC38A1, SSX2IP, BTBD18, TMEM170B, KBTBD2, HEBP2, RAB28, FAM78B, COPS3, TEX11, PALM3, ATRX, GTPBP4, FZD4,
ITPR1, TCL1A, CBY2, ZNF266, CETN3, HSDL1, MGC16025, SH2D4B, LIG4, TPT1, PTRH2, RAP1A, APOL5, NUCKS1, PEX1, DUSP19, SLC25A36, SPRED2, ARMCX3, LOC389199, WDR36, DYTN, MTERF3, HOXA9, ACAP2,
FBXO24, BTN2A1, GALNT5, KLF9, LOC100128816, ZNF322P1, TMEM168, SLC35A5, GAREM1, RETREG1, ZNF621, MTMR4, OR4C15, ZNF277, MIER1, TAS2R31, TRIM36, ARMC8, RNF138, DPY19L1P1, CCDC15, ZNF836, CDC40, OSMR, ZNF678,
NCKIPSD, TCF21, ZNF146, RABGAP1L, LINC00574, TMEM167A, TNNC1, FLJ32154, SMAP1, ELAVL4, MRFAP1L1, TLX1, RLN3, KARS1, KMT5B, LOC114224, ZNF534, TYSND1, WDR7, BIRC6, BAG5, TTC5, PLK2, GART, DDX5,
DNM1P46, RBMX2, F2RL3, KCTD19, CCDC121, ZNF547, ZNF45, TGM3, DCLK1, ANKRD36BP1, CLDN12, RBM48, SLA2, IL24, DIS3, TASP1, FAM8A1, TBC1D32, POLR3F, USP47, DSCC1, FGF5, ADAR, ZDHHC2, MYBPHL,
TWF1, HIKESHI, SCAF8, GCKR, RBM12, PFN2, AMER2, RBBP5, LOC389705, GIN1, NOL11, LYSET, THOC7, GPM6A, CNOT8, NMD3, N4BP2L2, LNX1, MFSD6L, POLR1E, XRCC4, MRPL30, SNAPC3, SRSF1, PSIP1,
HOXA-AS2, GARIN2, C9orf50, CAMSAP2, COQ3, RAD1, TMSB10, CSF1, DCLRE1B, CREBZF, C16orf86, PLA2G4E, PCDHAC1, CYP2R1, XIST, GTF2B, TM2D2, KRT74, SEL1L, MLST8, PDSS1, STARD7-AS1, PARL, OR8J3, KCTD18,
ZNF107, P2RY10, SP140, RBX1, TIMM21, MEIS2, HYMAI, MOB4, NDUFB5, MBLAC2, DCK, MSMO1, DENND4A, STK32B, GMIP, GUSBP1, STAT2, SEPTIN4, SPRR2C, PTPRC, MAGEA8, ODF2L, SCAND3, SLC39A10, NUFIP1,
MEOX1, PARGP1, CPT1B, SF3B1, STX6, ZNF382, SESTD1, ZNF398, ZNF683, LY6K, COL10A1, NFYB, ATP7A, KLHL8, UTP14A, RPUSD4, ATP13A3, NEBL, KRTAP13-4, CLEC2B, OR4A47, SNX6, FAM220A, NADK2, SOCS2,
DUSP12, FASTKD3, ZFC3H1, WDR17, ALG11, CD3G, VAMP4, USP34, WDR12, ZNF239, DCUN1D5, SUPT3H, MTERF2, ZNF552, QRSL1, MOCS2, EIF3E, RC3H2, NOL8, CEP290, MAGEC1, PRSS23, NKX2-1, ZNF721, VPS29,
COPS8, SHLD2, PIKFYVE, PLGRKT, CLDN16, SLFN12L, UBTD2, ZNF135, SAA2, ZFP69, ZNF180, KANSL2, ZNF843, ACTRT1, MAGEC3, ENTREP2, SLC25A24, ACTR3, OR4X1, LOC100128416, TARS3, BCL10, GK2, MAGEA5P, LGALS12,
HAUS1, PADI6, ZNF322, GNL3, HAAO, ZNF333, BZW1, SCN3A, RDH14, SLC36A4, PTER, ZNF121, HENMT1, TMSB4XP8, LINC01588, SLC16A8, GPR20, OR2T2, HDX, IFNL2, GGPS1, TBC1D15, OR14A16, NKAIN2, PIM2,
CEP120, FERMT2, ATXN3L, E2F3, BASP1-AS1, ANKAR, HIGD1A, UQCRQ, MRPS18C, TTYH3, GPALPP1, DYNC2LI1, FRMD8, BTBD8, RFXAP, FAM177A1, PRELID3B
